hsa-miR-1282
Homo sapiens, DIANA-TarBase v9

Targets supported by Chimeric fragments (3):
- BBX (BBX high mobility group box domain containing)
- KMT2A (lysine methyltransferase 2A)
- NCAPD2 (non-SMC condensin I complex subunit D2)

Targets supported by PAR-CLIP (57):
AGO1, ARNT, ATOSA, ATP5F1A, ATP5F1B, BCL11A, C5orf15, CALM2, CCDC82, CCT4, CDK4, CDK6, CRK, DIDO1, E2F3, GNA13, H1-2, H2AZ2, JMY, LONRF1, MDM2, MRPL44, MRPL9, NSG2, PA2G4,
PAXBP1, PCBP2, PPP2R2A, PRNP, PTPRK, QPCT, RBMX, RMND5A, RPL30, RPL35A, RPL36, SAP18, SETD5, SIX4, SMAD4, SOCS4, SOX4, STARD7, TAF15, TENT4B, TOM1L1, UBE2E3, UTP15, UTP18, VAPB,
WASF1, YTHDC2, YWHAH, ZBTB47, ZFR, ZNF711, ZNF786
